Organism: Mus musculus
Source: miEAA, miRPathDB GO Biological process mature

microRNAs (1):
mmu-miR-33-5p

microRNA set: mRNA cleavage
